Organism: Drosophila melanogaster
Source: Gene Ontology annotations
Aspect: molecular function
Evidence codes: IBA biological aspect of ancestor; IEA electronic annotation; IMP mutant phenotype

Genes annotated directly (2):
- Amt: enables, IMP PMID:34111404; IEA; IBA
- Rh50 (Rh50): enables, IMP PMID:34111404; IEA; IBA

GO term: ammonium channel activity
Enables the energy-independent facilitated diffusion of ammonium through a transmembrane aqueous pore or channel.
Identifier: GO:0008519
Parent terms: is a channel activity
